Organism: Schizosaccharomyces pombe
Source: PomBase single-locus phenotype annotations

Genes whose perturbation gives this phenotype (4):
- sls1 (translation factor Sls1): sls1delta (deletion, Western blot assay) PMID:34634819
- shk2 (PAK-like kinase Shk2): shk2delta (deletion, microscopy) PMID:30089908
- ecm33 (extracellular leucine-rich repeat domain, receptor L domain-like Ecm33): ecm33-fgtK (partial_nucleotide_deletion, Not assayed or wild type, cell growth assay) PMID:22848669; ecm33-fgtJ (partial_nucleotide_deletion, Not assayed or wild type, cell growth assay) PMID:22848669; ecm33-fgtD (partial_nucleotide_deletion, Not assayed or wild type, cell growth assay) PMID:22848669; 3 more
- mrh5 (RNA helicase): mrh5delta (deletion, Western blot assay) PMID:34634819; mrh5-G230E (amino_acid_mutation, Not assayed or wild type, Western blot assay) PMID:34634819

Further genes annotated to more specific terms (22):
cdc18, atf1, cnp1, chp1, cox18, mas5, ubp15, cpc2, ace2, plo1, swi6, wee1, htb1, atp1, atp2, sty1, rbd2, slp1, pap1, cdc10, ubp16, nuc2

Phenotype: protein absent from cell
A cell phenotype in which the amount of protein measured in a cell is too low to detect. Total protein or a specific protein may be affected.
Identifier: FYPO:0001983
Synonyms: undetectable cellular protein level
Parent terms: is a decreased protein level; is a substance absent from cell
Child terms with annotated genes: protein absent from cell during vegetative growth (22)
